nucleotide-excision repair
Aspergillus nidulans FGSC A4, Gene Ontology annotations

A DNA repair process in which a small region of the strand surrounding the damage is removed from the DNA helix as an oligonucleotide. The small gap left in the DNA helix is filled in by the sequential action of DNA polymerase and DNA ligase. Nucleotide excision repair recognizes a wide range of substrates, including damage caused by UV irradiation (pyrimidine dimers and 6-4 photoproducts) and chemicals (intrastrand cross-links and bulky adducts).

Identifier: GO:0006289
Synonyms: NER; pyrimidine-dimer repair, DNA damage excision
Parent terms: is a DNA repair
Child terms with annotated genes: nucleotide-excision repair, DNA damage recognition (2); transcription-coupled nucleotide-excision repair (2); nucleotide-excision repair, DNA gap filling (5); global genome nucleotide-excision repair (1); nucleotide-excision repair involved in interstrand cross-link repair (2)
Aspect: biological process
Evidence codes: IBA biological aspect of ancestor; IEA electronic annotation

Genes annotated directly: involved in, IEA (12):
ANIA_00604, ANIA_01237, ANIA_01282, ANIA_02304, ANIA_05216, ANIA_06069, ANIA_06682, ANIA_06988, ANIA_08201, kin28, rad14, rpt4

Genes annotated directly: involved in, IBA (8):
- ANIA_00582 (putative replication factor-a protein)
- ANIA_04272 (DNA repair protein RAD16)
- ANIA_04331 (DNA repair protein RAD10)
- ANIA_06827 (putative ssDNA binding protein Ssb3)
- ANIA_07423 (replication factor A subunit protein RFA1)
- ANIA_09091 (general transcription factor IIH subunit TFB6 family)
- ANIA_10757 (ATP-dependent 3'-5' DNA helicase)
- ANIA_10978 (endonuclease III domain-containing protein)

Genes annotated directly: involved in, IBA; IEA (7):
- ANIA_03890 (putative DNA repair protein Rad4)
- ANIA_00138 (TFIIH/NER complex subunit TFB4)
- ANIA_06186 (Rad4 family protein)
- ANIA_09436 (TFIIH/NER complex ATP-dependent 5'-3' DNA helicase subunit RAD3)
- ANIA_04283 (TFIIH/NER complex subunit SSL1)
- ANIA_05569 (TFIIH/NER complex subunit TFB1)
- ANIA_07015 (TFIIH/NER complex subunit TFB2)

Further genes annotated to more specific terms (8):
- ANIA_05235 (WD repeat protein)
- ANIA_07103 (protein cshA)
- ANIA_07308 (uncharacterized protein)
- ANIA_07325 (DNA-directed DNA polymerase delta POL3)
- ANIA_08014 (ATP dependent DNA ligase domain protein)
- ANIA_08713 (ssDNA endodeoxyribonuclease RAD1)
- lig4
- pol2
